Disease: bronchiectasis
Species: Homo sapiens
Database: Rat Genome Database disease ontology annotations
Description: A bronchial disease that is a chronic inflammatory condition of one or more bronchi or bronchioles marked by dilatation and loss of elasticity of the walls resulting from damage to the airway wall leading to the formation of small sacs on the bronchial wall and impairment of cilia mobility in the lung. Inflammation of the bronchial wall increases mucus secretion which serves as a breeding ground for bacteria. Bronchiectasis is caused by repeated respiratory infections, immune deficiency disorders, hereditary disorders (cystic fibrosis or primary ciliary dyskinesia), mechanical factors (inhaled object or a lung tumor) or inhaling toxic substances.
Identifier: DOID:9563
Synonyms: bronchiectases; Polynesian bronchiectasis
Parent terms: is a bronchial disease
Child terms with annotated genes: Kartagener syndrome (23); bronchiectasis and nasal polyposis (1); bronchiectasis 1 (2); bronchiectasis 2 (2); bronchiectasis 3 (1)
Evidence codes: EXP inferred from experiment; IAGP association of genotype and phenotype; IDA direct assay; IEP expression pattern

Genes annotated directly (33):
- DKC1 (dyskerin pseudouridine synthase 1): IAGP from ClinVar PMID:25741868
- MMP9 (matrix metallopeptidase 9): IEP PMID:19725099
- CFTR (CF transmembrane conductance regulator): IAGP from ClinVar PMID:10077727; IAGP from ClinVar PMID:10094564; IAGP from ClinVar PMID:10200050; 132 more | susceptibility, IAGP PMID:7543317
- STK36 (serine/threonine kinase 36): IAGP from ClinVar PMID:25741868
- RNU6ATAC (RNA, U6atac small nuclear): IAGP from ClinVar PMID:25741868
- BTK (Bruton tyrosine kinase): IAGP from ClinVar PMID:11668622
- GC (GC vitamin D binding protein): IAGP PMID:21228423
- TNF (tumor necrosis factor): EXP from CTD PMID:17931847 | severity, IEP PMID:18221721
- FOXA1 (forkhead box A1): IAGP from ClinVar PMID:25741868
- DNAH5 (dynein axonemal heavy chain 5): IAGP from ClinVar PMID:22416021; IAGP from ClinVar PMID:25741868
- LOC111674472: IAGP from ClinVar PMID:10923036
- LDLR (low density lipoprotein receptor): IAGP from ClinVar PMID:20145306
- CHIT1 (chitinase 1): severity, IDA PMID:32184111
- DNAH1 (dynein axonemal heavy chain 1): IAGP from ClinVar PMID:25741868
- CPA1 (carboxypeptidase A1): IAGP from ClinVar PMID:23955596
- IL1B (interleukin 1 beta): IEP PMID:10515411
- SERPINA1 (serpin family A member 1): EXP from CTD PMID:7785020; IAGP from ClinVar
- IKZF1 (IKAROS family zinc finger 1): IAGP from ClinVar PMID:25741868
- RAG1 (recombination activating 1): IAGP from ClinVar PMID:11133745; IAGP from ClinVar PMID:16960852
- TNFRSF13B (TNF receptor superfamily member 13B): IAGP from ClinVar PMID:16007086; IAGP from ClinVar PMID:25741868
- PSMB8 (proteasome 20S subunit beta 8): IAGP from ClinVar PMID:25741868
- RSPH1 (radial spoke head component 1): IAGP from ClinVar PMID:23993197
- TINF2 (TERF1 interacting nuclear factor 2): IAGP from ClinVar PMID:16199547
- DNAH7 (dynein axonemal heavy chain 7): IAGP from ClinVar; IAGP from ClinVar PMID:25741868
- MBL2 (mannose binding lectin 2): IEP PMID:20568383
- CA8 (carbonic anhydrase 8 (inactive)): IAGP from ClinVar PMID:25741868
- SCNN1B (sodium channel epithelial 1 subunit beta): IAGP from ClinVar PMID:12714866; IAGP from ClinVar PMID:15661075; IAGP from ClinVar PMID:24033266; 2 more
- ICAM1 (intercellular adhesion molecule 1): EXP from CTD PMID:17931847
- DNAI1 (dynein axonemal intermediate chain 1): IAGP from ClinVar PMID:11713099; IAGP from ClinVar PMID:16858015; IAGP from ClinVar PMID:24033266; 2 more
- ENG (endoglin): IAGP from ClinVar PMID:17576681
- DNAH11 (dynein axonemal heavy chain 11): IAGP from ClinVar PMID:25741868
- TAP1 (transporter 1, ATP binding cassette subfamily B member): susceptibility, IAGP PMID:17245734
- TBCE (tubulin folding cofactor E): IAGP from ClinVar PMID:16199547

Genes annotated directly: IAGP from ClinVar (5):
BRWD1, MYO9A, USP11, DOCK8, LRBA

Further genes annotated to more specific terms (22):
- DNAI2 (dynein axonemal intermediate chain 2)
- DNAAF3 (dynein axonemal assembly factor 3)
- DAW1 (dynein assembly factor with WD repeats 1)
- FOXJ1 (forkhead box J1)
- WFDC2 (WAP four-disulfide core domain 2)
- DRC1 (dynein regulatory complex subunit 1)
- CIROZ (ciliated left-right organizer protein containing ZP-N domains)
- DNAAF19 (dynein axonemal assembly factor 19)
- ODAD3 (outer dynein arm docking complex subunit 3)
- CCDC39 (coiled-coil domain 39 molecular ruler complex subunit)
- CCDC40 (coiled-coil domain 40 molecular ruler complex subunit)
- ODAD2 (outer dynein arm docking complex subunit 2)
- DNAAF4 (dynein axonemal assembly factor 4)
- SLIT2 (slit guidance ligand 2)
- KCNN4 (potassium calcium-activated channel subfamily N member 4)
- DNAAF2 (dynein axonemal assembly factor 2)
- SLC34A1 (solute carrier family 34 member 1)
- AP1B1 (adaptor related protein complex 1 subunit beta 1)
- SCNN1A (sodium channel epithelial 1 subunit alpha)
- SPAG1 (sperm associated antigen 1)
- RSPH4A (radial spoke head component 4A)
- SCNN1G (sodium channel epithelial 1 subunit gamma)
